Organism: Bos taurus
Source: Gene Ontology annotations
Aspect: biological process
Evidence codes: IBA biological aspect of ancestor; IEA electronic annotation; ISS sequence or structural similarity

Genes annotated directly (3):
- AKIRIN2 (akirin 2): involved in, ISS
- FADD (Fas associated via death domain): involved in, ISS; IEA
- SASH3 (SAM and SH3 domain containing 3): involved in, IBA

Genes annotated directly: involved in, IEA (4):
SIRT1, SKAP1, IL6ST, PYCARD

Further genes annotated to more specific terms (64):
IL12RB1, MALT1, DENND1B, LOC783508, KMT5B, P13753, G3X693, TNFSF13, G3N2K2, ULBP17, TP53BP1, MSH2, IL4, RSAD2, CD81, MAD2L2, BRD2, TRAF6, CLEC6A, IL23A, G3X886, MR1, CD226, A0A3Q1NAG4, NLRP3,
CD1E, ZP3, ULBP21, IL12B, STX7, IL23R, PMS2, ULBP13, KMT5C, ZBTB1, IL18, CLEC7A, AZGP1, P13752, E1BI37, TFRC, TGFB1, HMCES, LOC100336795, G3X7K3, CYRIB, TBX21, NECTIN2, IL1B, FBXO38,
CD1D, FZD5, NFKBIZ, IL18R1, CARD9, BoLA, CD1A, CD1B5, LOC512672, BOLA-DRA, SHLD1, EP300, RIF1, TRAF2

GO term: positive regulation of adaptive immune response
Any process that activates or increases the frequency, rate, or extent of an adaptive immune response.
Identifier: GO:0002821
Synonyms: up regulation of adaptive immune response; up-regulation of adaptive immune response; upregulation of adaptive immune response
Parent terms: is a regulation of adaptive immune response; is a positive regulation of immune response
Regulates: positively regulates adaptive immune response
Child terms with annotated genes: positive regulation of adaptive immune response based on somatic recombination of immune receptors built from immunoglobulin superfamily domains (65)
